Organism: Homo sapiens
Source: GTRD 20.06 (part 2 of 3)
Method: at least one ChIP-seq meta-cluster of the factor in the promoter, -1000 to +100 bp from the transcription start site

Bound genes, continued:
DRAM2, DPH5-DT, LRRC8D, SLITRK1, HNRNPA1, ZBTB10, LINC00327, MTND1P30, HIF1AN, PGAM1, PSEN2, PLCH1, NFKB1, LINC02777, USP35, UNK, MDM4, ENSG00000260927, KHDC4, PHF19, LINC00957, KCTD2, SRGAP3, MPPE1, TMEM18,
CHODL, C1QBP, RIPOR1, FZD9, TMX1, MSMP, GPR162, ETFB, RETREG2, ENSG00000229704, FLRT3, RBM39, SLC36A4, IDH1, RPL21P135, WDR45B, AP001437.1, MTCO1P12, CSGALNACT1, IRF2BP1, CLECL1P, C19orf12, GABARAP, TMPRSS3, THUMPD3,
DDX42, YY1AP1, ARMC5, RN7SL861P, AC084018.1, RBM45, BCR, AC073283.2, NCSTN, DDHD1, BPIFB4, TGS1, ETV4, MIR142HG, NIFK-AS1, PCSK6, PNMT, NORAD, AL135936.1, TSLIG3C, BLOC1S3, SNX14, GNL3, DCAF13, LOC127814295,
LINC03011, SRBD1, UBE2D3, AL596094.1, LDHA, ENSG00000227036, PPP2R5C, SP140L, CUL1, ACTR1B, PSMF1, MNMIP1, ENSG00000215067, MAP1S, LOC101927608, ABCC10, STARD3, AC010271.2, ENSG00000259164, FOXA1, NRDC, PSMD14, ZFP30, CKLF, IST1,
RPL6, KNOP1, TP53I3, RPUSD2, ENSG00000249846, PRKAB1-AS1, ZEB1, PTGES3L-AARSD1, PPP2R2B, CMTM3, ZFP36L2, AL031432.3, ORAI3, ALG5, TEKT1, SP100, NUDT12, TRNP1, CAMKMT, MRPS33, POLG-DT, ACTR2, AHR, CFAP61, H2BC8,
PABPC1L, RPL8, ENSG00000260101, MRPL36, SEPTIN9, VEZF1, UXT-AS1, SRP68, RUMY2, MT-TT, ENSG00000276960, FKBP5, NDUFB2P1, PIK3C2A, CSE1L-DT, COQ4, NOL7, RASSF4, ENSG00000279584, BTBD19, TAPT1, VGLL4, OCLN, RNH1, TBC1D19,
ENSG00000279691, COG3, WDR35, LRRC8B, PET117, ENSG00000267598, DYNC1LI2-DT, ARF6, MT-ND6, GOSR2, ALG6, ZFHX2, MOGAT3, TNFSF10, TMEM63B, DCTPP1, ZDHHC8, ENSG00000258655, RN7SL472P, CHST10, ZNF281, ANTKMT, MIR3193, AC135178.4, ADPRHL1,
ENSG00000178636, SET, CEP126, NDUFS7, MAVS, VAMP8, ARL6IP4, FBXO45, HNF1A-AS1, ENSG00000273217, RIN2, AC009120.2, FOXJ3, COPS8-DT, SQLE, IFT70B, MRPL40, UPK1B, LRRC37A3, HSPA14, ENSG00000226510, TRMT112, ZFPL1, PKN2, SLC35B2,
ABCA5, ACADM, TVP23C-CDRT4, EIF3H, GOLGA2P11, ENSG00000237298, MT-TP, UBE2E3, AGL, PCDHB2, ENSG00000253320, AC025857.2, ATG16L1, EPB41L1, PGBD4, LRCH4, MRPL9, ENSG00000120709, RN7SKP30, ENSG00000255968, CDK19, ZC3H7A, ENSG00000213301, DNAJB1, ACVR2A,
USP7, C2CD5, CFAP161, LAMTOR5, ENSG00000196096, RNASEK, TPTEP1, CLTB, RPS6KB1, ZNF8, GTF3C1, RPUSD3, BCO1, ENSG00000267002, CCT5, ELF3, ZNF572, SUMF2, RAPGEF6, ABCD4, SLC24A1, MST1, CFLAR, LINC02577, JRK,
FBXL19, SRFBP1, XRCC6, SACM1L, CSMD1, MT-ATP6, ENSG00000262248, TMEM69, NBR1, MAN2C1, UBE2E1, ZNF876P, AL353801.3, LTV1, MAN1B1, SLC49A4, ASPH, RNF34, UGGT2, TFEB, COX20, TFAP2B, UBOX5, POMT2, MIR4437,
AP006621.1, UTS2B, TF, UBAP2L, UBE2V1, ENSG00000255966, ENSG00000257433, COG1, FUCA1, ENSG00000278217, SCARNA16, ATP8B3, ENSG00000234881, NUDT3, UBE2R2, CSF3R, B3GALT9, AHSA1, PLK2, ENSG00000233720, ENSG00000280032, ESRP2, HEXD, TNS2, UBP1,
PHYHIPL, INO80E, ENSG00000164616, SARAF, TOPBP1, TSPAN31, KBTBD6, SLC38A2-AS1, SPRY1, MPST, LOC644169, PTPRS, COBLL1, CHCT1, THOC2, BSCL2, DCTD, AL353689.2, AC008992.1, PLEKHO1, ZNF512B, AC092338.1, HOMEZ, MBTPS2, THAP12,
RPL15, RSL1D1, DTD1-AS1, TAF1B, PNMA1, PPP1R8, MIR4525, RUSF1, CDC6, AC020765.2, EPCAM, RN7SL653P, HDAC3, RAB18, MIMT1, ATP6V1H, SMG8, TMEM174, RPL5, LRSAM1, TRAM1, AC017083.1, CDKN1A, GNB1, ENSG00000250698,
NGLY1, MTERF2, DLGAP5, ATP23, MROH8, ENSG00000258790, HEXA, ENSG00000232963, NALT1, TRIB3, RPUSD4, ZC3H15, ENPP3, PRKCD, ITGB1BP2, USP54, TIMM17A, ARHGAP18, ARHGAP4, NFKBIZ, ENSG00000271086, KHK, ZDHHC16, CIAO3, CEP95,
CTNNA1, ADARB2-AS1, IGF2, SVBP, CNP, FBXL17, MRAS, ARRB1, GHRHR, ENSG00000255575, CPAMD8, PAQR6, CRTC3-AS1, POLG, DAB1, CYP2S1, ATP5F1BP1, NKIRAS1, RPL23AP79, IQCH-AS1, APOC2, ERICH6-AS1, SEH1L, MASCRNA, GNAI3,
ADAP1, SF3A3, NOP58, ENSG00000229107, CKS2, ZNF778, UBR4, DPP8, ENSG00000227959, PSMD3, BRD2, NKX3-2, C6orf62, C12orf60, TADA3, OXA1L-DT, RAD51B, WDR11, OPA1, CNTD1, SEC63, ENSG00000264300, PDCL3, SNX16, SLC39A3,
EWSR1, RNU2-2, DPF1, AC012184.1, SOCS1, AC026803.2, ENSG00000233806, MCRIP1, LOC105377329, CENPN, ENSG00000269388, OLA1, GGT7, FARP2, SHLD1, TOR1AIP1, MIF4GD, FALEC, SLC7A7, ZACN, RAB35, DDX17, PRRC2C, SCO2, NAP1L4,
SURF2, RSU1, PPP1CA, CRTC3, ENSG00000226314, SLC16A5, AMIGO2, SARDH, SLTM, AP002761.2, ARL14EP, MTERF1, TNXB, PAGR1, HNRNPUL2, THBS4, MRPS22, PSMD14-DT, MT-TM, BRIP1, ZNF274, ENSG00000263212, FAM78A, C14orf119, GINS4,
RHOQ, ZNF691-DT, RAI14, AKAP7, GLTC1, ADRA1D, ZSCAN20, ITCH, LINC02901, LOC101929566, SMIM12, SLC9B2, CHMP3, SMARCAL1, MMUT, SF3B3, AC023137.1, ITPRIPL2, ACTB, PTPRT-AS1, GINS1, IARS1, MTG2, ENSG00000230647, CD276,
KIF4A, CASP8, ATXN7, LINC03065, FAM13C, SHMT1, RIC8B, UICLM, REXO4, AC008735.2, CAPN1, DNAI4, MRPL10, PRPSAP1, H2BC4, TMEM135, APLF, REEP3, EIF5, NUP93, DCAF4, TDRD3, KCTD3, KLC4, SLC12A5-AS1,
SGPL1, RPL4, AL391119.1, CCDC148, TMEM51-AS1, CTDSPL, TXNL4B, NUFIP2, CCAR1, CCDC97, ZNF318, LAG3, ZNF579, MED24, ISG20L2, MTA1-DT, MTMR3, NFATC4, ARHGAP15, ENSG00000230021, MTRF1L, AL450344.1, CUL4A, PGM1, WASF2,
ENSG00000213131, TCF3, AL445307.1, AL360268.2, ZC3H10, CYP4F11, THAP10, MTND1P15, GATD1-DT, WBP11, IMMT, RPS15, ENSG00000231856, TPBG, KATNA1, TTC23L, MRPS18A, PIM1, STX16, YIPF1, PDLIM7, ERMARD, EXOSC8P1, ZFAND2B, L3MBTL3,
PRDX5, TEX9, LINC02985, CLASP1, MIR26B, REX1BD, MIR4470, KATNAL1, RABGAP1L-DT, ZNF669, VPS50, PCGF2, ZNF503-AS2, GSTK1, MINDY3, RNF103, ENSG00000234832, CLOCK, ENSG00000226803, ENSG00000223725, PDCD4, DDX19A, ADGRG1, FRG1CP, ANO3,
TYW3, SWT1, MSH2, GUSBP1, MTFMT, SLC6A8, SF3B6, ENSG00000276089, CYB5R3, COMMD5, ADRM1, TEKTIP1, RPL10A, GLUD1, MISFA, AGPS-DT, OSBPL9, LTB4R2, ENSG00000254860, ATM, ENSG00000272145, AL590714.1, ARL15, ENSG00000234983, KAZALD1,
MT-TK, SRSF10, SNX11, RBFOX2, ENSG00000268061, DGCR10, ARHGEF19, FGFBP2, NARF-AS2, ZNF789, AC004771.2, PTPRA, SCAF11, SLC19A2, LOC101929698, RN7SKP232, LMBRD1, COG8, RBBP6, NLRX1, PTOV1-AS1, ANK2, ATG16L2, ENSG00000256950, MIR4512,
PRRT1, ERLEC1, MMS22L, CHD9, TRMT5, NDE1, MAST1, NKX3-1, NDUFB1, ZFTRAF1, WT1-AS, USP25, NIFK, PI4KAP1, ZC3HC1, STAT4-AS1, USP31, XYLT2, RNU6-2, LINC00261, DDX39B, LOC101927259, GGPS1, FABP1, PLCD4,
MTX2, PCIF1, EPM2A-DT, ANP32B, BPIFB1, NKIRAS2, Metazoa_SRP, CYP20A1, NFKBIL1, CENPO, RHOF, COX16, SLC7A6, MICU2, AMDHD2, SUSD4, MT-CO1, ATOSA, PHKB, ZRANB2, PSME1, DYNC1I2, LINC01275, USF1, NEMP1,
HS2ST1, GABPA, B3GALT1-AS1, H2AZ2-DT, MTRR, MIR4477A, IMPACT, PPFIBP1, SLC7A6OS, LASP1, ENSG00000162840, ENSG00000159216, CGGBP1, TMEM150A, MTF2, RNU6-1115P, AAGAB, DIMT1, PKLR, MISO1, PAICS, MARF1, LINC02734, TNFSF14, DLGAP4-AS1,
TRAJ19, TERC, CIMIP6, UBA6, ZNF584, RWDD3-DT, CXorf58, GSK3B, LGALS3BP, ENSG00000273084, ENSG00000130703, VPS39, ENSG00000228432, FAM43A, EHD1, ENSG00000259669, AC006213.2, ATG12, FMNL2, AAMP, NKAIN4, HEATR1, ENSG00000258924, TIMM23B, VPS29,
ENSG00000227718, ITPRID2, MAN1B1-DT, NSUN2, AC007881.3, UBE2C, TTC14, CA5A, FOXO3, GUCD1, EVA1B, AC078850.2, ENSG00000237053, C2, ERI2, CRTC2, SUPT16H, PRODH2, ENSG00000280530, ENSG00000232467, IPO8, HMGCR, AL133343.1, SUPT3H, STK24,
ENSG00000119812, STAM-DT, RPAIN, CLCN3, ATPSCKMT, ENSG00000252139, C1QTNF1-AS1, PGAP1, SLC25A10, CFDP1, DAZAP1, AL021578.1, GGCTP1, ENSG00000271853, ENSG00000280717, SESTD1, MIR193B, CAPRIN2, SRXN1, IMPA1, MIR3142HG, MAGED2, SH2B1, METTL25B, ABCC12,
RIN1, C1orf56, SH3D19, EZR-AS1, PPIL2, RAE1, ZNF425, CUEDC2, RPL13P5, ENSG00000223745, GFAP, ZC2HC1A, BOD1, INHBE, NUP153, AL662889.1, API5, FER, IFFO1, BBOF1, PTHLH, HAUS2, CDK11A, ATP5PD, EFCAB13,
GALE, ZNF408, GPR132, GLYCTK, CYP39A1, TBC1D14, ENSG00000267905, IFIH1, AGPAT3, ENSG00000233047, ODF2L, RPS14, SERTAD3-AS1, DSG2, CPPED1, MZF1, CRIP3, IFT57, NABP1, EPCIP-AS1, ASGR2, ENSG00000279069, OLFM1, BCAT2, AK6,
ENSG00000235214, PEX6, NARF, PGM2, POU2F1, ZNF653, LIX1L-AS1, RAB43, SNRPD3, CACYBP, NR2C2AP, ENSG00000263963, ENSG00000239527, CUL3, PRODHLP, AC145207.7, TAF1A, RAD9B, SNHG21, CTSA, ACAP1, ENSG00000261886, DIS3L2P1, QPCTL, AC005920.1,
OAZ2, ELF1, ENSG00000233547, ENSG00000262561, BTBD10, PKP4, MTCO1P45, EDEM3, ARRDC2, ZRANB3, ENSG00000278050, SLC52A3, SNORD58B, MRPS26, ENSG00000263096, PRKAR1B, CPM, CTSD, ADARB1, GFER, BCAN-AS2, SOX9, DET1, RCN2, GRIP1,
ANKRD63, TNS1, SLC30A5, RNU4-29P, ANKRD62P1, TSKU, CSNK1G3, ALDH1A2, FLYWCH2, EDRF1-DT, ITGA2B, SNW1, SEPTIN7P1, MRPS23, RBKS, POLR1HASP, DDX3Y, PANX1, CIC, CHST13, SARNP, MRPL52, AP1S3, B9D1, FAM133B,
RECQL5, CPLX2, METTL1, ARPC4-TTLL3, CYTH2, AC132872.1, NFIA-AS1, FCSK, BRPF3, AGMAT, RXRB, ALDOA, MIRLET7IHG, UNC13B, ZFAND1, ENSG00000278893, OSR2, DNAH3, METTL13, BCL3, TEX55, HASPIN, AC073389.1, AC019131.1, ACAA2,
OXA1L, ENSG00000262420, ENSG00000226864, LRRC73, CCNY, ELP1, AC005520.3, INO80C, PTPN4, ST20, LAMTOR3, ZSCAN31, ALYREF, TBX2, KAT2A, FRMD8, ENSG00000282527, STMN3, ENSG00000245694, WNK4, EPN1, SMCHD1, MEMO1, LINS1, SNORA14B,
SYPL1P2, ZNF263, SUGT1-DT, GDE1, BICRA, PARP2, HNRNPU, RNF38, ENSG00000260778, NCAPG, HM13, USP32, SMURF2, PRKAB1, PSMD12, MIR191, LBR, DHRS12, ANKRD11, PSMG4, H2AC4, ENSG00000257135, RN7SL525P, AC026202.2, UBE2B,
WWP1, TP53INP1, SCAMP5, DTNBP1, CABLES1, CDCA3, ATF7IP2, RNF6, AC021016.3, KCTD15, AC079305.3, CYB561A3, TAPBP, TMEM39A, ENSG00000267280, SPC25, EIF1, POLD2, ZP3, RNU6ATAC27P, NF1, DHX8, HSD3B7, BCAS3, HNRNPF,
AL357314.1, ZNF800, IRS1, FBXO17, RGS12, ZNF740, STK32B, SYBU, CFAP410, ENSG00000257155, TSG101, ENSG00000259357, COPA, LUC7L2, KLHL9, DPM3, ARHGAP40, MAZ, CANX, PRR7, SBNO1-AS1, ENSG00000229388, PSMG3-AS1, ENSG00000256618, TNNC2,
REC8, CASP6, NEAT1, MTND2P6, SUN2, MYO15B, ATOX1, RNU6-105P, TTC23L-AS1, PUM2, CD80, ZNF335, FADD, SERPINI1, ENSG00000266575, MAD2L2, SNHG17, SPEN, AC144450.1, ATF6B, CTNND1, LINC03002, HSP90AB1, MCM10, VWC2L,
SHMT2, TRIOBP, FBF1, SRRM1, ENSG00000225347, TPRA1, TMEM170A, TGIF1, GPATCH2L, PI4KA, COPS7B, FLOT1, TTLL3, ATF4, CYP2D6, TUBGCP6, SHLD2, PDRG1, RBM14-RBM4, CCNL2, MAPK13, IER2, AL359232.1, SRM, ENSG00000235586,
RIPK1, GFOD1, WDR73, PDIA3, PTPN1, PHF3, MAPKAP1, DLG4, PTGES2-DT, SEPTIN7P13, NBPF25P, RNVU1-15, ENSG00000267047, ITPR1, AC025048.1, TMEM44, MEIKIN, RFC4, UBN1, DHRS2, COPG2, ENSG00000279901, YIF1B, POLR1B, LINC00910,
CDC16, ATP5PB, TRBV7-4, RASIP1, ZFYVE28, SMDT1, HIST1H3C, YWHAB, NAA80, INKA1, ZNF843, ENSG00000224086, PLIN2, DAB2IP, CD274, WAPL-DT, DAAM1, ENSG00000272663, NDRG2, NUP54, RMP24, DMTN, RPL37A, FLJ13224, RPL34,
ATP5MC3, STUM, POLD1, CIAO2B, ING5, LOC105370532, EXT1, LINC02280, ANKRD54, HNRNPUL2-BSCL2, XBP1, AQP11, C2orf76, CCNT2, ATXN1, PSMG1, RFX5-AS1, CHTF8, CENPW, SLC25A43, ZNF236, COL2A1, PNCK, YAP1-DT, MRPL33,
UBAP1, GADD45A, ALPL, SRCIN1, CMTM1, ENSG00000272205, TNFRSF14, RPL23, ENSG00000255073, GFI1B, DBNDD2, PSMA4, SAMD8, ENSG00000242353, ZNF516-DT, LRRC37A5P, AC090116.1, ENSG00000272192, TAF4B, ARHGEF2, ZNF704, SQLE-DT, PCK1, MROCKI, STRAP,
BCKDHB, ZNF714, SIRT5, BCS1L, UBR3, SEC22C, FDX2, MATCAP2, PRPF6, NAT9, SYT7, KLHL27, SPATA2, HK2, H2BC11, ZDHHC12, CRYBB2P1, MIR193BHG, ENSG00000223478, ZBTB22, DR1, GGCT, C19orf47, PPP2CB, FCHSD2,
ANGEL2, EXOSC9, DYRK1B, AC079305.1, ARRDC3-AS1, IQCN, AC135048.2, PIM2, RAD23A, DNAJC13, LINC01348, GPATCH11, ENSG00000270673, ARB2A, MUC20, SCGN, HYAL2, FLJ30679, AC015813.1, ENSG00000259687, IRX3, PCDHB8, ZNRD2, ENSG00000267395, PEG3,
IGHV1-24, CT83, MTA2, NCEH1, RAB7B, ABCA7, CASC3, MUC3A, MALT1, SEPTIN2, AL392172.1, BRWD1P3, GPX2, PANK1, PDXDC1, SYNJ2BP, UFC1, MCM2, PEX10, LEMD1, POR, EIF2AK1, HNRNPDL, AC130371.1, SLC25A42,
AC008750.5, RPAP3, COX18, ENSG00000260213, MIR301B, CDC42SE1, PSPH, MHENCR, AL008635.1, MORC2, ARPC4, TRIM28, AC011498.1, LOC124903629, ENSG00000269303, ENKD1, KAT5, B4GAT1-DT, DNAJC25, SNX29, ANKEF1, CDK6-AS1, DPY19L4, DOK1, COG4,
MRPL20-AS1, CNN3, FBRS, MAGI2-AS3, CTPS1, DARS1, AC007378.1, SCN9A, POLE4, LOC100507562, RNA5SP236, SERF2, ENSG00000262141, AC100835.1, GET4, STXBP2, TMEM263-DT, AP2A1, SLC34A3, MAP4K5, SELENOI, EPHX1, ANAPC16, SINHCAF, ENSG00000232874,
RAG2, ENSG00000268643, LIN7C, ENSG00000227946, PPP1R14D, DBNDD1, ERBB3, CARS2, TRAPPC11, CYP4F3, TRMT11, YTHDC1, C5orf34, HINT3, ALG3, GPT, AL034428.1, ENSG00000228393, UGGT1, CNNM3, TIMCC, CEACAM16-AS1, AC008738.1, C1orf116, POM121,
ENSG00000238123, ARHGEF9, TSPAN4, ZNF654, TM4SF1-AS1, ITGB1BP1, AC069213.1, EEF1AKMT3, ENSG00000235522, SLU7, KCNH3, DCLRE1C, DENND5B-AS1, ANTXR2, MT-CO3, ENSG00000116957, MOB1A, RN7SL164P, ENSG00000272693, MCM3AP, PPM1A, FGFR1OP2, RN7SKP152, DMPK, RPRD1B,
PPP1R3D, CETN3, ENSG00000248015, AIG1, ZNF26, AC010198.1, RNA5SP410, PKDCC, MTND5P11, THOC6, NEK8, CEP43, ENSG00000268149, SLC38A2, AC068724.1, AL392046.1, COMMD1, DSTNP3, ENSG00000231095, HAGLR, LOC124904917, MSANTD4, ENSG00000205534, TYK2, ENSG00000277072,
TMC7, PARL, OR2H1, LOC124900399, LINC03050, RBM25, RNF31, LYZ, PRDM4, NPSR1-AS1, PRRC1, SLC44A4, ZNF35, ITIH4, NUDT5, ZBTB7A, ENSG00000280607, NEU1, ENSG00000265818, MZT2A, CPB2-AS1, SESN2, ZNF781, CCL3-AS1, AKAP3,
FOXN3, RDH14, USPL1, CD160, TSLIG3B, LOC101927344, LOC124901405, UPF2, ENSG00000275559, TAF2, TIMM23, KDM4D, CGRRF1, AC011815.1, RIOK2, ODR4, EFCAB11, AC068675.1, MTHFR, SNORD104, PRR5, ILRUN, WDR53, SKIC8, ENSG00000272679,
PPP2R5E, SLC17A9, ARHGAP5, CAB39L, LOX, AC009229.1, PALB2, IDI1, CEBPA-DT, BCLAF1, STK11, ENSG00000264575, RING1, ZNF385C, CUEDC1, C2CD3, TTC13, TBC1D16, EDEM1, IQCK, LMF1, MAD2L1BP, CHMP7, AL442128.2, AC015795.1,
POLR3E, PCBP4, RPL34-DT, TBL3, ENSG00000004866, GPS2, APMAP, AC009133.2, LACTB2-AS1, RILP, TTLL12, EPRS1, EARS2, ANKRD17, CEP290, MMACHC, MRPL53, GTF2H1, GATAD2A, ENSG00000224032, BLOC1S5, H2BC12, APEX1, MIR194-2HG, DVL2,
DNAJB9, LRRC47, HMGA2, HMGB3P22, CST9, ACTN4, ENSG00000253445, PECAM1, SF3A2, ATF7-NPFF, CAB39, ENSG00000255513, ENSG00000268230, SPATA20, ARHGEF25, ENSG00000269028, ZCCHC9, KCTD14, AHDC1, MRM1, TPH2, COL8A1, CLINT1, AURKA, PHLDB1,
H2AX, ENSG00000262633, MRPS15, BHLHE40-AS1, DLGAP1-AS5, RAP1GAP, YPEL3, CBX2, LINC00654, ATF5, DNAJC17, RPL26L1-AS1, P2RX6, JUNB, TREM1, ZNF670, MRNIP-DT, PIPOX, ZNF592, IGSF11, ENSG00000231150, WDR33, ZNF202, DHX15, HSD52,
KLHL8, VPS26A, RAB4A, VPS52, ENSG00000259826, ENSG00000260093, RPL23A, TAOK1, FAM216A, CCDC200, FAXDC2, TPI1, TIMM22, OXSR1, C8orf88, ENSG00000203546, TXN2, SMARCC1, ORMDL1P1, SLC34A1, AL356488.2, FAM86FP, KRT8, ZFC3H1, AP000547.3,
SNHG5, TUBE1, DUSP6, AC010325.2, TSSC4, PRMT1, BMP2K-DT, ENSG00000279472, SECISBP2, CYP3A4, AC007608.2, SYPL1, MTCYBP22, DPY19L3-DT, HGH1, PDE11A, LOC105371083, MIPOL1, ZSCAN16-AS1, RFX3, COA7, ENSG00000246575, CKS1B, DAP, ATP5F1B,
LRRC46, NAA30, ENSG00000231331, TARDBP, DEF8, NUDT8, AC027601.3, CDC73, LINC01011, ZNF514, MIR3143, UBA5, CACNG5, LINC02569, MIR4519, BAG2, SLC2A4RG, RXFP4, MRS2, ENSG00000277502, SLC9B1, MLLT6, CCDC187, ZDHHC2, LINC01126,
RRP1, SUCLG2-DT, LAMA3, LONRF3, RBM23, AASDHPPT, DNAAF9, ANKRD65, SEMA4C, EXOC7, FGFR4, CYTH1, SPTAN1, ENSG00000283580, PCNX1, ENSG00000278952, LSM5, PPT2, DDX6, FRG1BP, RPS7, ENSG00000267561, TYW5, AC005920.3, FLVCR1,
LSR, RPRD1A, BMPR2, CRB3, MARCHF7, COPS5, CLNS1A, CMPK2, MSRB1, TCEA3, ENSG00000226659, BICD1, EXOC6B, DDX51, RBL2, ENSG00000272980, AOPEP, AL353708.3, DEPDC7, LRRC49, LINC02275, ERCC1, AL135905.1, RABGAP1L, PRSS16,
MTRES1, FGG, USE1, INO80B, SPMIP6, ENSG00000215006, ALDH6A1, NKTR, GCLC, INO80B-WBP1, SCYL1, CDK5RAP2, FMNL3, ENSG00000237004, OXSM, ENSG00000253917, ENSG00000186854, ARL4A, AL132857.1, ENSG00000260669, BAZ2A, NF1P6, PRSS53, LAMC2, LCA5L,
USP7P1, RAB29, RYR3, RNU6-1, ATG9B, MTMR2, SLC13A3, LINC01191, DHX57, ENSG00000234695, UBR2, MAP2, ERICH4, FBXL5, ENSG00000269806, TRMO, LAMB2, IFRD1, FCMR, ENSG00000267084, SNHG1, HBS1L, GLS2, AHSA2P, AC010997.5,
MIR4505, UBASH3B, USP5, ENSG00000259992, AL050403.2, ENSG00000261868, APH1A, C16orf95-DT, RNF43, PTPDC1, AL353708.1, TOR1B, EME1, ENSG00000273432, PKIG, FBXO34, DHFR, COL9A3, ADCY4, KBTBD2, STK35, RDM1P5, OSGEPL1, ANKRD39, RPL38,
AC074044.1, ORMDL1, ENSG00000236216, PSME4, DERL2, DTX4, VCF1, ENSG00000275386, EIF5A, TEX101, CASKIN2, XPO1, CNDP2, EP400P1, WDR70, ING1, MRPS28, USP49, ENSG00000277986, AC006449.2, PYGO2, ANKRD36B, CDKN3, GRIN2C, VEGFA,
CEBPG, ENSG00000279569, RN7SKP160, GCATP1, WRNIP1, EPC1-AS1, SMARCAD1, ATP10D, ENSG00000223984, PCDH15, ENSG00000260018, TM9SF1, EDRF1, LAMTOR4, ZFP36L1, ZNF574, SLC60A2, AC051619.8, KASH5, GPN1, EIF4E2, MIR1302-3, ENSG00000253720, CFAP57, TNFRSF19,
ENSG00000270419, BSG, LINC01271, LEMD2, CST3, ITGAE, FBXO33, ENSG00000258457, HADHB, RSPH14, RTEL1-TNFRSF6B, ENSG00000278791, DPY19L1, SH3BP1, AC132192.1, DDX3X, WDR36, ACYP2, AL356859.1, RHOC, TUBA3FP, ATP6V0D1, LIN54, CSAD, INTS12,
FIGN, DDX39B-AS1, DCAF12, CPEB2, CAND1, EIF6, RCOR1, CCDC125, TMEM9B, ABHD4, ID1, CLUHP3, AC009505.1, SETD5, RBBP8, SERTAD2, HELZ, PSMB10, FAN1, APTX, ZFAND2A, FTSJ3, EIF4A3, SNRPA1, CFAP65-AS1,
S100A16, FXN, ENSG00000278144, C2orf92, RRAGA, LZTS3, MARS1, TMCO1, AAR2, RPS21-DT, ACACA, ENSG00000223935, CEP63, AL161669.1, MILIP, DDX27, LOC124904613, ICAM5, MRPL16, ENSG00000235042, ZCCHC10, NCBP2AS2, ZNF821, EXOSC1, CCDC83,
ZNF267, SP110, PDIA4, TRPC4AP, MAP4K3, ZMYND8, UBFD1, ABHD14B, CORO7, AL137009.1, GEMIN8, DUX4L17, ENSG00000245958, GPRC5C, NF2, ZNF687-AS1, TMEM33, ID3, ATN1, PIF1, AIMP2, ENSG00000272994, CYP1B1, ITGB1-DT, ATP5MK,
MRPL2, PON2, GJB1, TRNAU1AP, ENSG00000258017, MYBPC1, LCN8, GRIN2A, ENSG00000259115, INO80D, MMP11, ST20-MTHFS, SLCO4A1, ENSG00000260498, RPS27L, GTF2A1-AS1, TNFRSF25, SHC1, ARV1, MTCO1P53, BRINP3-DT, BDNF-AS, ISL2, LOC105371062, KBTBD6-DT,
TUBGCP5, IGFBP4, TAB1, OGFR-AS1, USF2, USP34, SNORD58A, DLX1, SLC12A9, SNORD59A, ENSG00000264093, LOC124903257, NKAPP1, SALL1, PIGL, ZNF7, MCF2L, ZNF623, PDGFC, RNU5E-6P, MRPL30, ACOT13, TMEM74B, ZNF775, U47924.2,
POLR2K, POLR3F, NOL4L-AS1, LTBP1, LOC101927609, SENP7, FNDC7, EXOC2, LAPTM4A, CPSF2, SORBS2-AS2, MPC2, RPAP2, COQ8A, ZNF133, LOC100421259, DNLZ, PUF60, SLC25A29, INTS13, AC010542.5, SNHG29, ZNF670-ZNF695, DSN1, ENKUR,
PLXDC1, RAB17-DT, CBFB, EIF2B5, ENSG00000237193, SH3BGR, HEATR5B, SNRNP200, TULP3, AL031432.1, PDE7B-AS1, CLASRP, Z94721.1, AC145423.3, GTF3C3, ENSG00000255432, ASAH2B, NELFB, SLC25A5, PDCD6IP, SLC1A5, NCAPD3, MIR4664, MTND3P19, ENSG00000251279,
PARD6A, PCNP, TBC1D22B, AC026191.1, PAK1IP1, PHF14, AL390835.1, NBEAL2, MBD1, CDH24, HMGN2, EED, AL139286.2, POFUT1, ENSG00000257818, ZNF18, DCAF16, EFNA1, LOH12CR2, TDP1, ZFP91, FAM8A1, FUBP1, LINC00662, ZNF780A,
DYNLRB1, ELL3, CAPG, NLRC4, FBXO46, AP000769.2, PRKCE, ZIC4, MIA3, MLKL, RAB26, GPR35, EZR, AL117335.1, ENSG00000263729, ZNF516, BCAR1, SNORA17A, RGL2, ENSG00000251516, FBXO15, SDAD1P1, CHD3, WEE2-AS1, DPM1,
ACSS3, MAEA, TMTC3, CDK2AP1, LOC107984195, AC137834.2, RBP5, WAPL, TGIF2, SFXN1, BKGD, SOCS2, NRIP1, EIF2B4, TIMM9, MT-ND1, CCP110, RTL10, PGAP6, NT5DC2, GEMIN7, SNORA50C, SLC38A1, ENO1-AS1, SSNA1,
TMLHE, AMBP, ADGRG3, STRN3, ZFAS1, PPP1R10, NSMCE1-DT, BDH1, DNAJC24, PHGDH, SEPTIN9-DT, CYB5B, SLC35B1, ARHGAP45, EIF3J-DT, ADGRL1-AS1, LENG8-AS1, LINC02029, SLC6A14, PPP1R1C, TAX1BP1, TOMM40L, CENPX, CRYZ, IER5,
PDCD11, MTCO3P22, GREB1, EPN2-AS1, IL4I1, AC002470.1, BACH2, ENSG00000196295, MIR6766, ENSG00000225282, GSN, ENSG00000247324, SDC4, TBPL1, CERKL, TARBP1, VPS33A, WSB1, RAP2C-AS1, ENSG00000255104, RNF26, SDC2, VWCE, POP7, CTSZ,
DNAJC25-GNG10, SIL1, HECTD3, ACVR1B, ZNF304, RAB11FIP4, GPD1L, NAA60, SRD5A3, ACVR1, ITFG1, CDC45, CCDC77, HM13-IT1, NHERF1, FADS1, NHSL1, SLC39A10, ENSG00000255339, ENSG00000225416, FBXO48, AL008718.2, C2orf72, ABCB6, ENSG00000186301,
HCFC2, HNF1A, SPHK1, C2orf69P4, ENSG00000233868, HOOK2, SIVA1, PCYT2, BPI, JUND, AP3D1, ENSG00000183308, ENSG00000274605, NR1H3, IGHMBP2, SLC5A2, CDK5RAP1, LOC105372430, RPS17, C1orf216, MRPL13, DCTN5, MTA3, VPS28, AFMID,
ATIC, SLC25A35, ENSG00000273062, GSTCD, PEX11A, PYCR3, KIAA0753, UMPS, ACLY, CHDH, PRPF38B, STXBP5, SAP18, CXXC1, MRPL27, AL132712.1, DDX21, COPRS, NUCLEOLIN, MIR3124, ENSG00000243352, MCM8-AS1, MRPL39, SMUG1, MAPK8IP3,
TGOLN2, CCT4, AC084125.1, TMEM218, MPI, MT-TS1, ENSG00000234206, WASL-DT, PIGB, LHFPL2, LEPROTL1, ENSG00000276991, CZIB, TASOR, SNHG7, GDF15, CPNE1, WDR93, TMEM37, USP20, ENSG00000255198, H2AC11, AIMP1, GARS1, EPB41L5,
NSRP1, MIR4530, GPAA1, ENSG00000228791, ATP6V0A1, TTC41P, ZGPAT, ENSG00000267188, DNAJA1, CLEC1A, KCNQ2, ZNF529-AS1, AL365436.2, TUBD1, PNRC1-DT, NUBP1, RELL2, CD2BP2, IMMP2L, THAP1, CFAP90, GOLPH3, MT-RNR1, ZNF252P, VPS4B,
SHROOM1, MIR1915HG, PNKD, ZNF436-AS1, ENSG00000283189, OGT, ENSG00000169093, AL354813.1, TOM1, NCOA5, DNAAF3, HCLS1, COQ7, MIR483, ZMPSTE24, PIK3R1, AKAP11, MTBP, PDF, WDR35-DT, CTIF, RFFL, STRN4, ENSG00000251118, ZNF830,
CTTN, ENSG00000228798, AC105137.2, UBE2G2, TMEM277P, STAT2, ZNF529, C1RL, SLX4IP, ENSG00000257303, TLCD1, SLC25A12, ENSG00000271335, ABCC6P2, ENSG00000255892, CENPL, EBF4, SDCBP2, TCERG1, CS, SH3KBP1, TXNRD2, ATAT1, THAP2, IGFL4,
AKAP8, SOX12, NUP98, ENSG00000279742, USP37, CAMSAP2, KLC2, NENFP3, SCFD1, FAAP20, FOXP4-AS1, ENSG00000279453, AC004522.3, SNRPB, SGK1, SRSF11, AC087289.2, ENSG00000258539, AMPD3, SNORD55, TMEM254, CSNK2B, TUBA1C, AP001136.1, ENSG00000228144,
ZNF354B, LINC03143, VTI1A, MED23, SMO, ANAPC1, ZNF428, ENSG00000230155, SLC1A3-AS1, ATE1, RNVU1-22, ERAP1, ZNF248, RNU6-556P, ENSG00000278822, PDE7A, AL391834.2, ENSG00000254706, AC009133.4, MIR4734, GABPB1, FSCN1, SVIL, DNM1L, IGLV3-32,
SPTY2D1, BOD1L1, EIF2AK3-DT, APOA1, IL10RB, TMA16, ISYNA1, AC093152.1, NOP10, ENSG00000228350, MIR5695, TRCR1, NSMCE2, TRAPPC2L, NAPG, TAF3, ACY1, STOX1, QDPR, MIR93, SFR1, AC132872.3, AC245014.3, CD300LG, ADAR,
WASH2P, OSBPL3, JMJD4, ENSG00000234279, CCDC51, USP34-DT, ANKS1A, ENSG00000280211, ENSG00000267001, UBXN1, SLC16A3, CROCCP2, IPO5, AP1G2, HEBP2, NAA20, RNA5SP411, MIR5087, GPR137, DCDC1, ENSG00000256164, STK10, AC008763.1, DUSP28, RPL36,
MTND1P22, TSN, MFSD8, METTL15, PTDSS2, MEGF8, TPST2, HDLBP, DNAJB12, ENSG00000253631, ENSG00000279756, MIRLET7I, TRDJ3, ANAPC4, EEF1E1, AP001062.2, RBBP4, NDUFA10, UBE2F, EIF2S1, NUP85, HSPB9, EMG1-1, ZNF865, HUS1,
ENSG00000212127, NANS, ENSG00000283627, AC090607.5, AMACR, KCTD16, MRO, ATP13A4, BTBD1, HLF, ANAPC11, CTTNBP2, ENSG00000279123, PRR23C, CREB3L3, SLC7A8, GNPDA2, RPS3, TKFC, DNAJC14, EIF4G2, CFAP70, RBM43, ID2, MIIP,
PABPC1, PSAP, ARPC5L, ENSG00000259132, CFAP210, ELOB, CCNE2, SLC25A1, LENG8, SMG1P3, AC009039.1, AL583722.2, RGR, RNY3P12, CERK, ST7-AS2, PMS2, DYNLT2, ENSG00000245059, TNRC6C-AS1, GUSBP11, NDUFS2, ZNF397, MRPS18B, PRMT7

Factor: HNRNPH1 (heterogeneous nuclear ribonucleoprotein H1)
